Organism: Homo sapiens
Source: ChEA3 tissue library, breast
Content: genes co-expressed with the factor in samples of this tissue

Co-expressed genes (300):
KRTAP4-5, UBBP3, SLC4A9, KRT8P19, OR1A1, LA16C-60H5.7, CTD-2555K7.3, IZUMO1R, DPEP3, IMP3P1, C10orf62, POM121L10P, AC068831.12, AC093166.2, OR7A18P, U51561.1, OR2P1P, RP11-345P4.11, DUSP8P2, RP5-998G20.1, FGFR3P1, RPSAP34, MTND2P17, CICP7, KRT74,
NPAP1P6, RP11-20P5.2, DMRTB1, AC114814.2, ACNATP, SHC1P1, ACTL7B, NYX, GAPDHP45, GYG1P1, RPSAP66, RP4-562J12.1, R3HDM4, MARK2P17, OR51S1, MRPS21P2, ZNF555, SPMAP1, AC138035.3, AC097523.1, CLRN2, IL17B, TMEM17, GLTPD2, PEAK3,
GNAT1, AC002523.1, OR10H1, RP1-159M24.1, ECM1P2, LY6L, ADAMTSL1, DMC1, FGF6, PURA, OR4A4P, UGT2A2, RP11-548K12.7, RP1-169K13.3, OR4B1, OR2L1P, CH507-236L23.5, BMS1P8, DRD3, PHOX2B, AC062016.2, NUS1P3, CAPZA3, RP11-963H1.1, SALL4P6,
GLUD1P3, RPL34P29, RP11-29B11.5, TAAR2, DAGLB, RP11-570J4.2, SLC25A36P1, RP11-420L9.2, RP11-351O2.2, IFNA10, POU5F1P6, GGTA2P, AC104131.1, OR4G4P, TMEM97P1, FATE1, BCAR1P2, RP13-672B3.5, SERPINA2, RP11-548K12.6, TAS1R2, AC111200.7, AC006130.4, RP11-417B4.3, LHFPL1,
ASIC2, NTSR2, RP11-959I15.1, TMEM229A, LGI3, IFNLR1, OR6J1, RP11-344N17.6, GAPDHP23, SPATA31F2P, KRT27, AC006022.4, TNRC18P2, RP11-6B19.3, KRTAP5-5, RP11-395C3.1, PLPP4, RP11-424C20.2, KRTAP4-1, RBM8B, AF238378.7, POM121L4P, KRTAP10-3, GPR83, MPC1L,
SLAMF1, IGHVII-78-1, CICP19, ALG1L15P, HIGD1AP14, TMEM235, RP11-810H18.1, HMGB3P7, AC013399.3, ACKR3, CST13P, RP11-116B19.2, REG1B, MAG, CTDP1, LCN9, RP11-492D6.3, RUFY3, TRIM24, RRP7A, KIR2DL2, RP11-457I16.4, ZAN, IMP3, AQP2,
OR2T27, RP11-335G20.7, AC104308.2, SERPINH1P1, GLUD1P2, MTCO1P52, IL3, MAGEA10, DNAJB1P1, OR4A42P, AC005722.4, RPSAP15, RPL18AP16, SFPQP1, MRGPRX3, SF3B5, RP11-1360M22.2, R3HDML, GRAMD4P6, HMGN1P2, CDNF, H3C6, ADAD1, ATOH7, FKBP11,
C3orf49, TEX55, GAPDHP21, ATP4A, CBFA2T2, BPIFB4, GLT6D1, ULBP2, DUSP8P1, RPP25L, AC010240.3, NR1H3, DENND1C, SSTR4, AL022345.10, CCN6, PRSS36, CCDC12, RP11-368P15.1, RFKP2, GOLGA2P4, RP11-146E13.5, CTRB1, CLUHP3, RIBC1,
RP11-55J15.2, CTC-295J13.3, KRTAP4-9, LL22NC03-80A10.6, NKX2-3, RP11-356C4.6, IGKV2D-18, MUC17, PGA5, OR2L2, SMAD4, GAPDHP48, CRLF2, CAPN14, OR7A1P, ZFYVE21, PTP4A1P3, SSTR5, SIGLEC12, RP11-289K10.1, PDE4C, CD2, SSX6P, RP11-24M17.5, H4C6,
HNRNPA1P39, TTBK1, OR8G1, RP11-404G16.2, TIAM1, RP11-267M23.6, AC005336.5, LIPM, H4C4, AF196972.4, ZSCAN5B, HNRNPA1P70, CTD-2200P10.1, ZMYND15, GGTLC2, RP13-93L13.2, OPN4, CACTIN, ZNF778, VRTN, DMRTA2, NF1P12, CDH26, MNX1, HLA-J,
KCNT2, DEFA5, DXO, MROH7-TTC4, TOMM40L, AC009518.2, FOXL2, ZNF689, TRIP13, SNX18P9, NKX2-6, RP11-409K20.7, RP11-536P16.5, PRAMEF15, CTNNA1P1, RP13-444K19.1, MTCO2P9, ZNF415, H2BC10, OR2A7, CTD-2160D9.1, MYLKP1, RP11-791G16.4, ZSCAN20, OR51H2P,
IFT46, CTD-2302E22.5, POU2F3, OR6C2, PRR13P3, OR7E158P, BTC, CDKL4, TRIM49D2, OR52B6, SH3BP5, KLF2P1, FOXP3, OR2A5, HSD3BP1, KIR2DP1, KCNK12, TRAPPC2L, QNG1, RP11-439M15.1, BARHL1, RP5-1073F15.1, TBL1X, DPEP2, MEP1AP4

Transcription factor: GBX2 (gastrulation brain homeobox 2)
